Set: HP_VASCULAR_GRANULAR_OSMIOPHILIC_MATERIAL_DEPOSITION
Species: Homo sapiens
Database: MSigDB 2026.2.Hs, Human Phenotype Ontology
Description: Vascular granular osmiophilic material deposition. Accumulation of granular osmiophilic material in blood vessel walls. Osmiophilic material becomes black upon staining with osmium tetroxide. Deposition of granular osmiophilic material (GOM) is the vascular pathological hallmark of CADASIL, which is the most prevalent hereditary small vessel disease and is caused by missense mutations in the NOTCH3 gene. GOM have been shown to contain NOTCH3 ectodomain (NOTCH3ECD) and extracellular matrix proteins, and can be visualized ultrastructurally in the tunica media of small arteries and capillaries. These electron dense GOM deposits are located in the basement membrane of mural cells, i.e. vascular smooth muscle cells and pericytes. In both manifest and pre-manifest CADASIL patients, GOM deposits are present not only in brain vessels, but also in vessels of other organs, such as the skin. [PMID:17183453, PMID:31667734]
Exact source: HP:0003657

Members (8):
CLN6, CLN8, CTSA, CTSD, DNAJC5, HTRA1, NOTCH3, PPT1
